Disease: X-linked reticulate pigmentary disorder
Species: Drosophila melanogaster
Database: Alliance of Genome Resources disease annotations
Description: A pigmentation disease characterized by early onset of recurrent respiratory infections, failure to thrive resulting from inflammatory gastroenteritis or colitis, and reticular pigmentation abnormalities of the skin in hemizygous males and only pigmentary abnormalities along the lines of Blaschko in heterozygous females that has material basis in mutation in the POLA1 gene on chromosome Xp22.1-p21.3.
Identifier: DOID:0111834
Synonyms: familial cutaneous amyloidosis; Partington disease; PDR; Pigmentary disorder, reticulate, with systemic manifestations, X-linked; reticulate pigmentary disorder with systemic manifestations; X-linked reticulate pigmentary disorder with systemic manifestations
Parent terms: is a X-linked monogenic disease; is a pigmentation disease; is a Familial Amyloidosis; is a Genetic Skin Diseases
Evidence codes: IEA electronic annotation

Associated genes (1):
- PolA1 (DNA polymerase alpha subunit 1): implicated via orthology, IEA based on POLA1 (Hsa)
